retinal cell apoptotic process
Danio rerio, Gene Ontology annotations

Any apoptotic process in a retinal cell.

Identifier: GO:1990009
Parent terms: is a apoptotic process
Child terms with annotated genes: retinal cone cell apoptotic process (1)
Aspect: biological process
Evidence codes: IDA direct assay

Genes annotated directly (1):
- gdf6a (growth differentiation factor 6a): involved in, IDA PMID:23307924

Further genes annotated to more specific terms (1):
dync1li1
